Organism: Escherichia coli K-12
Source: Gene Ontology annotations
Aspect: molecular function
Evidence codes: IBA biological aspect of ancestor; IDA direct assay; IEA electronic annotation

Genes annotated directly (13):
- lepA: enables, IDA PMID:25104389
- obgE (GTPase ObgE): enables, IDA PMID:24844575
- arfA (alternative ribosome-rescue factor A): enables, IDA PMID:21062370
- rsfS (ribosomal silencing factor RsfS): enables, IDA PMID:16980477; IBA
- frr (ribosome-recycling factor): enables, IDA PMID:11168582; IBA
- yjgA (putative ribosome biogenesis factor YjgA): enables, IDA PMID:16980477; IDA PMID:33639093
- yhaV (ribosome-dependent mRNA interferase toxin YhaV): enables, IDA PMID:28573789
- ratA (ribosome association toxin RatA): enables, IDA PMID:21323758
- hslR (heat shock protein Hsp15): enables, IDA PMID:10675343; IEA
- ychF (redox-responsive ATPase YchF): enables, IDA PMID:21527254; IEA
- hflX (ribosome rescue factor HflX): enables, IDA PMID:19181811
- yafO (ribosome-dependent mRNA interferase toxin YafO): enables, IDA PMID:19617347
- der: enables, IDA PMID:25389271

GO term: ribosomal large subunit binding
Binding to a large ribosomal subunit.
Identifier: GO:0043023
Parent terms: is a ribosome binding
